Gene list: Chronic recurrent multifocal osteomyelitis
Species: Homo sapiens
Database: Enrichr library Rare Diseases AutoRIF ARCHS4 Predictions
Set type: genes associated with a disease
Resource: https://amp.pharm.mssm.edu/geneshot/

Genes (200):
ACSL1, ADA2, ADAM8, ADGRE2, ADORA2A, AMPD3, AOAH, AP5B1, APOBR, AQP9, ARAP1, ARHGAP27, ARHGAP30, ARRB2, BCL3, C3AR1, C5AR1, CASP5, CCR1, CCR5, CCRL2, CD14, CD163, CD274, CD300LB,
CD4, CD40, CD53, CD68, CEBPB, CHST11, CHST15, CLEC4E, CREG1, CSF1R, CSF2RB, CTSS, CTSZ, CXCL16, CXCL3, CYBA, CYBB, CYTH1, CYTH4, DDX60L, DHX58, DOCK2, EFHD2, EHBP1L1, EHD1,
ELF4, ELL, EMILIN2, FCER1G, FCGRT, FERMT3, FGR, FMNL1, GBP2, GMIP, GNAI2, GPR132, GPR84, GPSM3, GRAMD1A, GRN, HCK, HCLS1, HELZ2, HK3, HLA-A, HLA-B, HLA-E, ICAM1, IER3,
IFI30, IFNGR2, IL10RA, IL17RA, IL1RN, IL6R, IRAK2, IRF1, IRF5, ITGAM, ITGAX, LACTB, LAPTM5, LCP1, LCP2, LGALS9, LILRA6, LILRB1, LILRB2, LILRB3, LILRB4, LITAF, LRRC25, LYN, MAN2B1,
MAPKAPK2, METRNL, MGAT1, MMP19, MOB3C, MPEG1, MX2, MYD88, MYO1F, MYO1G, MYO9B, N4BP1, NADK, NCF1, NCF1B, NCF1C, NCF2, NCKAP1L, NFAM1, NFKB1, NFKB2, NFKBIE, NINJ1, NOD2, NPL,
OASL, OGFR, OSCAR, PARP10, PARP12, PFKFB3, PIK3AP1, PIK3R5, PILRA, PIM3, PLAUR, PLCB2, PLEK, PLEKHO1, PLEKHO2, PPM1M, PPP1R18, PRKCD, PSAP, PTAFR, PTPN6, PTPRE, RASSF5, RELB, RHOG,
RIN3, RNF19B, RPS6KA1, SBNO2, SECTM1, SH3BP1, SIGLEC1, SIGLEC9, SIRPA, SLAMF7, SLC15A3, SLC2A6, SLC43A2, SMAP2, SOCS3, SOD2, SPHK1, SPI1, SQOR, STAT6, STK40, STX11, STXBP2, TAP1, TBXAS1,
TCIRG1, TGFB1, THEMIS2, TICAM1, TLR2, TLR4, TLR8, TMEM127, TNF, TNFAIP2, TNFRSF14, TNFRSF1B, TNIP1, TOM1, TRAF1, TRIM25, TYMP, TYROBP, UNC93B1, VASP, VAV1, VSIR, WAS, WIPF1, ZC3H12A
